Organism: Homo sapiens
Source: Harmonizome dataset DISEASES Text-mining Gene-Disease Association Evidence Scores
Set type: disease
Association: gene-disease associations from automated text-mining of biomedical literature
Measurement: association by text-mining

Genes (13):
- CRTC1 (CREB regulated transcription coactivator 1)
- MAML2 (mastermind like transcriptional coactivator 2)
- KRT5 (keratin 5)
- KRT7 (keratin 7)
- TIA1 (TIA1 cytotoxic granule associated RNA binding protein)
- MIB1 (MIB E3 ubiquitin protein ligase 1)
- GZMB (granzyme B)
- TP53 (tumor protein p53)
- GFAP (glial fibrillary acidic protein)
- CD5 (CD5 molecule)
- RET (ret proto-oncogene)
- PCNA (proliferating cell nuclear antigen)
- CDKN2A (cyclin dependent kinase inhibitor 2A)

Set: necrotizing sialometaplasia
